# PD217828

Organism: Homo sapiens
Source: Probes & Drugs

Targets (4):
- CYP1A1 (cytochrome P450 family 1 subfamily A member 1): biochemical pActivity 5.09; cellular pActivity 5.82
- CYP1B1 (cytochrome P450 family 1 subfamily B member 1): biochemical pActivity 8.52; cellular pActivity 7.41
- TNKS (tankyrase): biochemical pActivity 7.3
- TNKS2 (tankyrase 2): cellular pActivity 7.0
